SLC12A9-AS1
Homo sapiens, Enrichr library lncHUB lncRNA Co-Expression

Set type: genes whose expression correlates most with the named gene across public RNA-seq samples
Resource: https://amp.pharm.mssm.edu/lnchub/

Genes (100):
ACTL10, ADAT3, ADCK5, AHCY, ALKBH7, APRT, ATP5MF, ATP5MF-PTCD1, BOLA2, BOLA2-SMG1P6, BOLA2B, C8orf82, CCDC85B, CENPX, CHCHD5, COMTD1, CTU1, CYC1, DCTPP1, EEF1B2, EEF1D, ELOB, EXOSC4, EXOSC5, FAM174C,
HMBS, IFRD2, KRTCAP3, LAMTOR4, LBHD1, LSM7, LSMEM2, MCAT, METTL26, MRPL11, MRPL12, MRPS12, MRPS2, MRPS34, NHP2, NOP16, NTHL1, NXT1, PAM16, PGLS, POLR2J, POP7, PPP1R35, PRELID1, PTCD1,
PTGES2, PTRHD1, PYCR3, ROMO1, RPL10A, RPL13, RPL18, RPL18A, RPL23A, RPL27, RPL27A, RPL28, RPL29, RPL35, RPL36, RPL36A, RPL37A, RPL39, RPL8, RPP21, RPP25L, RPS10, RPS10-NUDT3, RPS14, RPS15,
RPS18, RPS21, RPS29, RPS5, RPS7, RPS9, RPSA, RPUSD1, SAC3D1, SCAND1, TMEM160, TMEM238, TOP1MT, TRMT61A, UFSP1, UQCC3, UXT, YDJC, ZNF511, ZNF524, ZNF581, ZNF593, ZNF771, ZNHIT2, ZP3
